Organism: Homo sapiens
Source: Harmonizome dataset HMDB Metabolites of Enzymes
Set type: metabolite
Association: protein-metabolite associations by manual literature curation
Measurement: association by literature curation

Genes (34):
APOA1, APOA4, APOA5, APOB, APOC3, APOE, CD36, CEL, CES1, CETP, CPT1A, CPT1B, CPT2, DGAT1, DGAT2, LIPA, LIPC, LIPE, LIPF, LIPG, LPL, MGLL, MOGAT1, MOGAT2, MOGAT3,
MTTP, P4HB, PLB1, PNLIP, PNLIPRP1, PNLIPRP2, PNPLA3, PNPLA4, SLC27A1

Gene set: TG(18:1(11Z)/o-18:0/18:1(11Z))
Link: http://www.hmdb.ca/metabolites/HMDB49681
